Organism: Homo sapiens
Source: miEAA, GO Annotations indirect mature

microRNAs (1):
hsa-miR-27a-3p

microRNA set: clathrin-dependent endocytosis of virus by host cell (GO:0075512)
